Organism: Drosophila melanogaster
Source: FlyBase phenotype annotations (phenotypic class, or the anatomical structure affected)

Genes whose perturbation gives this phenotype (1):
- Cip4 (Cdc42-interacting protein 4): Cip4<Δ32> PMID:30733382

Phenotype: adult midgut circular muscle cell
Muscle cell of the circular muscle of the adult midgut. Circular muscles are surrounded by the outer longitudinal fibers.
Identifier: FBbt:00003535
Parent terms: is a adult circular muscle cell; is a adult midgut muscle cell
